GO term: regulation of ubiquitin-dependent protein catabolic process
Species: Homo sapiens
Database: Gene Ontology annotations
Description: Any process that modulates the frequency, rate or extent of ubiquitin-dependent protein catabolic process.
Identifier: GO:2000058
Synonyms: regulation of protein ubiquitination during ubiquitin-dependent protein breakdown; regulation of protein ubiquitination during ubiquitin-dependent protein catabolism; regulation of protein ubiquitination during ubiquitin-dependent protein degradation; regulation of protein ubiquitinylation during ubiquitin-dependent protein catabolic process; regulation of protein ubiquitinylation during ubiquitin-dependent protein catabolism; regulation of protein ubiquitylation during ubiquitin-dependent protein catabolic process
Parent terms: is a regulation of protein catabolic process
Regulates: regulates ubiquitin-dependent protein catabolic process
Child terms with annotated genes: regulation of proteasomal ubiquitin-dependent protein catabolic process (127); negative regulation of ubiquitin-dependent protein catabolic process (57); positive regulation of ubiquitin-dependent protein catabolic process (100)
Aspect: biological process
Evidence codes: IBA biological aspect of ancestor; IDA direct assay; IEA electronic annotation; IMP mutant phenotype

Genes annotated directly (5):
- UBE3A (ubiquitin protein ligase E3A): involved in, IMP PMID:24728990; IBA
- PTK2B (protein tyrosine kinase 2 beta): involved in, IDA PMID:19880522
- LATS1 (large tumor suppressor kinase 1): involved in, IMP PMID:28068668
- L3MBTL3 (L3MBTL histone methyl-lysine binding protein 3): involved in, IEA
- NUB1 (negative regulator of ubiquitin like proteins 1): involved in, IBA

Further genes annotated to more specific terms (159):
GSK3B, TLK2, CSNK2A1, STK33, CDC20, TGFB1I1, PYHIN1, BBS7, EIF3H, BCAP29, CLU, TAF1, RCHY1, MAPK9, PLK3, PANO1, HSP90AB1, DNAJB2, RPL23, PLK1, CAMLG, BCAP31, RPL11, ATXN3, PDCL3,
CDKN2A, EGF, CDC20B, NKD2, KAT2B, PTK2, GIPC1, BAG5, AXIN2, CSNK2B, HAMP, SOCS5, CBX4, QRICH2, UFL1, HIPK2, PRICKLE1, CBFA2T3, SIRT6, ZER1, PAQR3, DMWD, UBXN1, SIRT2, FBXW8,
FBXW7, STYX, RAD23B, PABIR3, PIAS1, DAB2, USP7, RBX1, SGTA, SET, VCP, CCDC22, CSNK2A2, HFE, PRMT6, CEBPA, LRRK2, USP26, KEAP1, RPL5, AKT1, ZNF418, USP5, COP1, UBQLN4,
PSEN1, RACK1, USP9X, BAG6, MAP1A, TRIM39, GNA12, PARK7, DET1, RYBP, FZR1, CSNK1E, CDK2, KAT2A, SMURF1, COMMD1, TRIB2, CDK1, GSK3A, CCAR2, NFE2L2, KLHL40, XPO1, RFPL1, FOXF2,
TRIB3, USP38, WDR20, ARHGAP5-AS1, SUMO1, SMAD7, ZYG11B, TF, PHF20L1, CAV3, GABARAP, STUB1, RPS7, ARAF, NOP53, AXIN1, Homo sapiens (human) novel transcript, sense intronic to HMGA2, DDRGK1, RNF139, SOCS4, SIRT1, ELOB, HSPA1B, TTC36, RAD23A,
TRAF7, DESI1, LAPTM5, PTEN, MTOR, GLMN, HECTD1, WAC, PRKN, CSNK1A1, PSMD10, DDA1, HSPBP1, FBXO32, HSPA1A, HERPUD1, OGT, TRIB1, CCDC6, RNF180, PABIR1, PABIR2, PML, DVL1, UCHL5,
FHIT, USP14, SH3RF2, TAF9, IKBKG, N4BP1, CSNK1D, MDM2, SUMO2
